Set: PMC8924039-Table1.DOC-0-FOS_FOS
Species: Homo sapiens
Database: Harmonizome dataset Rummagene Transcription Factor Associations 2026
Study: PMC8924039
Set type: transcription factor
Association: gene-transcription factor associations from automated text-mining of biomedical literature
Measurement: association by text-mining

Genes (59):
- FTSJ1 (FtsJ RNA 2'-O-methyltransferase 1)
- FTSJ3 (FtsJ RNA 2'-O-methyltransferase 3)
- GAMT (guanidinoacetate N-methyltransferase)
- GATA3 (GATA binding protein 3)
- GATAD2A (GATA zinc finger domain containing 2A)
- GCG (glucagon)
- GFI1 (growth factor independent 1 transcriptional repressor)
- GNAS (GNAS complex locus)
- GNMT (glycine N-methyltransferase)
- GRHL2 (grainyhead like transcription factor 2)
- GSK3A (glycogen synthase kinase 3 alpha)
- GSPT1 (G1 to S phase transition 1)
- GSTO1 (glutathione S-transferase omega 1)
- GTPBP3 (GTP binding protein 3, mitochondrial)
- H1-5 (H1.5 linker histone, cluster member)
- H1-8 (H1.8 linker histone)
- HELLS (helicase, lymphoid specific)
- HEMK1 (HemK methyltransferase 1, mitochondrial release factors N(5)-glutamine)
- HENMT1 (HEN methyltransferase 1)
- HNMT (histamine N-methyltransferase)
- HSD17B10 (hydroxysteroid 17-beta dehydrogenase 10)
- ICMT (isoprenylcysteine carboxyl methyltransferase)
- INMT (indolethylamine N-methyltransferase)
- IWS1 (interacts with SUPT6H, CTD assembly factor 1)
- JARID2 (jumonji and AT-rich interaction domain containing 2)
- KDM1A (lysine demethylase 1A)
- KDM1B (lysine demethylase 1B)
- KDM3A (lysine demethylase 3A)
- KDM4D (lysine demethylase 4D)
- RTF1 (RTF1 homolog, Paf1/RNA polymerase II complex component)
- SETD1A (SET domain containing 1A, histone lysine methyltransferase)
- SETD1B (SET domain containing 1B, histone lysine methyltransferase)
- SETD2 (SET domain containing 2, histone lysine methyltransferase)
- SETD3 (SET domain containing 3, actin N3(tau)-histidine methyltransferase)
- SETD4 (SET domain containing 4)
- SETD5 (SET domain containing 5)
- SETD6 (SET domain containing 6, protein lysine methyltransferase)
- SETD7 (SET domain containing 7, histone lysine methyltransferase)
- SETD9 (SET domain containing 9)
- SETDB1 (SET domain bifurcated histone lysine methyltransferase 1)
- SETDB2 (SET domain bifurcated histone lysine methyltransferase 2)
- SETMAR (SET and mariner transposase domain methyltransferase)
- SIRT1 (sirtuin 1)
- SIRT7 (sirtuin 7)
- SMAD4 (SMAD family member 4)
- SMARCB1 (SWI/SNF related BAF chromatin remodeling complex subunit B1)
- SMYD1 (SET and MYND domain containing 1)
- SMYD2 (SET and MYND domain containing 2)
- SMYD3 (SET and MYND domain containing 3)
- SMYD4 (SET and MYND domain containing 4)
- SMYD5 (SMYD family member 5)
- SNRPB (small nuclear ribonucleoprotein polypeptides B and B1)
- SNRPD3 (small nuclear ribonucleoprotein D3 polypeptide)
- SNW1 (SNW domain containing 1)
- SPI1 (Spi-1 proto-oncogene)
- SPOCD1 (SPOC domain containing 1)
- SPOUT1 (SPOUT domain containing methyltransferase 1)
- STPG4 (sperm-tail PG-rich repeat containing 4)
- SUPT6H (SPT6 homolog, histone chaperone and transcription elongation factor)
